GOBP_NEGATIVE_REGULATION_OF_BROWN_FAT_CELL_DIFFERENTIATION
Mus musculus, MSigDB 2026.2.Mm, GO biological process

negative regulation of brown fat cell differentiation

Exact source: GO:1903444

Members (5):
Flcn, Pin1, Slc7a10, St6gal1, Trpv4
